Organism: Homo sapiens
Source: Enrichr library OMIM Disease
Set type: genes associated with a disease
Resource: http://www.omim.org/downloads

Genes (16):
CACNA1A, MGR2, ATP1A2, MGR6, ETL4, MGR8, MGR7, SCN1A, TNF, MGR12, EDNRA, MGR4, MGR5, ESR1, MGR1, MGR3

Set: migraine
